GO term: positive regulation of wound healing
Species: Bos taurus
Database: Gene Ontology annotations
Description: Any process that increases the rate, frequency, or extent of the series of events that restore integrity to a damaged tissue, following an injury.
Identifier: GO:0090303
Parent terms: is a regulation of wound healing; is a positive regulation of response to wounding
Regulates: positively regulates wound healing
Child terms with annotated genes: positive regulation of blood coagulation (13); positive regulation of vascular wound healing (2); positive regulation of wound healing, spreading of epidermal cells (3)
Aspect: biological process
Evidence codes: IEA electronic annotation; IMP mutant phenotype; ISS sequence or structural similarity

Genes annotated directly (6):
- ARFGEF1 (ADP ribosylation factor guanine nucleotide exchange factor 1): involved in, IEA; ISS
- DMTN (dematin actin binding protein): involved in, ISS; IEA
- DSC2 (desmocollin 2): involved in, IEA; ISS
- TMEM97 (transmembrane protein 97): involved in, ISS
- TMSB4 (thymosin beta-4-like): involved in, IMP PMID:10581087
- ANXA1 (annexin A1): involved in, IEA; ISS

Genes annotated directly: involved in, IEA (15):
ACTG1, ADRA2A, CCN4, CLDN1, CLDN3, CLDN4, CLEC7A, DUOX1, HBEGF, HRAS, INSL3, KANK1, MYLK, OPN5, PRKCE

Further genes annotated to more specific terms (18):
MTOR, HPSE, HRG, NFE2L2, F2R, SERPINF2, FERMT1, APOH, F2, EMILIN2, FOXC2, RREB1, F12, SMOC2, THBS1, ENPP4, ST3GAL4, PRDX2
